nucleus organization
Dictyostelium discoideum, Gene Ontology annotations

A process that is carried out at the cellular level which results in the assembly, arrangement of constituent parts, or disassembly of the nucleus.

Identifier: GO:0006997
Synonyms: nuclear organisation; nuclear organization
Parent terms: is a organelle organization
Child terms with annotated genes: nuclear envelope organization (12); nuclear pore organization (7); nucleolus organization (4)
Aspect: biological process
Evidence codes: IMP mutant phenotype

Genes annotated directly (7):
- rapA (Ras GTPase): acts upstream of or within, IMP PMID:25298405
- qkgA-2 (ROCO family protein kinase): acts upstream of or within, IMP PMID:20709790
- H3b (histone H3): involved in, IMP (part of double-strand break repair via nonhomologous end joining) PMID:35027540
- cenB (hypothetical protein): acts upstream of or within, IMP PMID:19465563
- dymA (dynamin like protein): involved in, IMP PMID:23679940; IMP PMID:9880338
- sun1 (SUN domain-containing protein 1): involved in, IMP PMID:18266910; IMP PMID:19632001
- qkgA-1 (ROCO family protein kinase): acts upstream of or within, IMP PMID:20709790

Further genes annotated to more specific terms (22):
arpF, DDB_G0268246, DDB_G0273285, DDB_G0273795, DDB_G0274715, DDB_G0276109, DDB_G0277133, DDB_G0279045, DDB_G0283687, DDB_G0287165, DDB_G0292960, DDB_G0293138, dnmA, icmA-1, icmA-2, nup54, nup98, sir2A, sir2C, vps20, vps32, vps60
